hereditary spastic paraplegia 42
Homo sapiens, Rat Genome Database disease ontology annotations

A hereditary spastic paraplegia that has material basis in mutation in the SLC33A1 gene on chromosome 3q25.31.

Identifier: DOID:0110794
Synonyms: autosomal dominant spastic paraplegia 42; autosomal dominant spastic paraplegia type 42; SPG42
Parent terms: is a autosomal dominant disease; is a hereditary spastic paraplegia
Evidence codes: EXP inferred from experiment; IAGP association of genotype and phenotype

Genes annotated directly (1):
- SLC33A1 (solute carrier family 33 member 1): EXP from CTD; IAGP from ClinVar; IAGP from OMIM; 2 more
